# LHFPL3-AS2

Organism: Homo sapiens
Source: Enrichr library lncHUB lncRNA Co-Expression
Set type: genes whose expression correlates most with the named gene across public RNA-seq samples
Resource: https://amp.pharm.mssm.edu/lnchub/

Genes (100):
ARHGAP24, GALNT11, FAM149A, ANXA4, DOK4, PKHD1, PDZK1IP1, SLC3A1, CRYZ, USH1C, KAAG1, DCDC2, CLDN2, DYNC2LI1, TSPAN12, EZR, KCNK5, IMPA2, TINAG, SLC22A24, CFAP221, LYG1, GALNT14, TNFSF13, FXYD2,
PLEKHH2, WWC1, SNX29, SMTNL2, SLCO4C1, TPK1, PLEKHA1, SLC16A12, SPTLC3, PAQR5, SCIN, AMN, LAMB1, CCDC148, CNDP2, CYS1, BLOC1S5, HNF1A, CCDC198, GLYAT, PDZK1, CDKL2, TRABD2B, EVC, PAX2,
CTSC, MACC1, ANKDD1B, GGT1, POU3F3, DRAM1, LRRC36, SHMT1, HOOK1, PAPLN, WDR91, TMEM252, HOXA3, ITGB8, GPRC5C, CYREN, KIF12, LRRK2, RBPMS, GIPC2, MYOM3, ITM2B, PRKAB1, BICC1, PLEKHA7,
TNFRSF11B, LRRC19, HNF1B, CLCN5, SEC14L6, TMEM139, PKD2, VEPH1, SLC16A4, AIF1L, PREPL, FLRT3, CLTRN, TNFSF12-TNFSF13, CDH6, MVP, SLC44A3, LEPROT, KANSL1L, NHERF4, EPS8L2, SLC22A2, LRRN4, UGT2A3, BIVM
